NONMMUG029686
Mus musculus, miEAA, NPInter mature

microRNAs (3):
mmu-miR-134-5p, mmu-miR-423-3p, mmu-miR-6921-5p
